Organism: Homo sapiens
Source: miEAA, miRTarBase mature

microRNAs (1):
hsa-miR-335-5p

microRNA set: GNMT
